Subungual hyperkeratosis
Homo sapiens, Human Phenotype Ontology gene annotations

A thickening of the stratum corneum in the region beneath the nails.

Identifier: HP:0008392
Synonyms: Thickened, discolored skin under nail; Thickened, discoloured skin under nail
Parent terms: is a Hyperkeratosis; is a Abnormal subungual morphology

Genes with this phenotype in their diseases (8):
- CARD14 (caspase recruitment domain family member 14): familial pityriasis rubra pilaris (OMIM:173200); Pityriasis rubra pilaris (ORPHA:2897, frequent)
- JUP (junction plakoglobin): Naxos disease (OMIM:601214, 1/1)
- KDF1 (keratinocyte differentiation factor 1): ectodermal dysplasia 12, hypohidrotic/hair/tooth/nail type (OMIM:617337, 3/6)
- KRT14 (keratin 14): Naegeli-Franceschetti-Jadassohn syndrome (ORPHA:69087, frequent)
- KRT17 (keratin 17): pachyonychia congenita 2 (OMIM:167210)
- KRT6B (keratin 6B): pachyonychia congenita 2 (OMIM:167210)
- MBTPS2 (membrane bound transcription factor peptidase, site 2): Olmsted syndrome, X-linked (OMIM:300918); IFAP syndrome 1, with or without BRESHECK syndrome (OMIM:308205, 1/13)
- TRPV3 (transient receptor potential cation channel subfamily V member 3): Olmsted syndrome 1 (OMIM:614594)
